GO term: ISG15 conjugating enzyme activity
Species: Rattus norvegicus
Database: Gene Ontology annotations
Description: Isoenergetic transfer of ISG15 from one protein to another via the reaction X-ISG15 + Y = Y-ISG15 + X, where both the X-ISG15 and Y-ISG15 linkages are thioester bonds between the C-terminal amino acid of ISG15 and a sulfhydryl side group of a cysteine residue.
Identifier: GO:0061653
Parent terms: is a ISG15 transferase activity; is a ubiquitin-like protein conjugating enzyme activity
Aspect: molecular function
Evidence codes: ISO sequence orthology

Genes annotated directly (1):
- Ube2l6 (ubiquitin-conjugating enzyme E2L 6): enables, ISO
